Organism: Homo sapiens
Source: Human Protein Atlas (part 2 of 3)

Genes, continued:
- SF3B3: (cell type enriched, 772.0 nCPM)
- HNRNPH2: (cell type enhanced, 184.4 nCPM)
- GRHL1: (cell type enhanced, 1073.6 nCPM)
- RASGRP1: (cell type enhanced, 92.9 nCPM)
- ATP5PO: (cell type enhanced, 770.7 nCPM)
- FZD10: (cell type enhanced, 65.9 nCPM)
- IL22RA1: (cell type enhanced, 116.9 nCPM)
- EMC3: (cell type enhanced, 548.8 nCPM)
- DLG3: (cell type enhanced, 88.7 nCPM)
- DSP: (cell type enhanced, 3342.1 nCPM)
- ZMIZ1: (cell type enhanced, 371.5 nCPM)
- SNX11: (cell type enhanced, 50.9 nCPM)
- MREG (melanoregulin): (cell type enhanced, 292.6 nCPM)
- DYNAP: (group enriched, 341.2 nCPM)
- CCDC167: (cell type enhanced, 184.6 nCPM)
- CRABP2: (group enriched, 1358.3 nCPM)
- REEP4: (cell type enhanced, 351.0 nCPM)
- SLC49A3: (cell type enhanced, 32.1 nCPM)
- CD99: (cell type enhanced, 1322.4 nCPM)
- CCDC124: (cell type enhanced, 298.9 nCPM)
- TBL3: (cell type enhanced, 252.1 nCPM)
- CNN2 (calponin 2): (cell type enhanced, 327.7 nCPM)
- FGF22: (cell type enhanced, 7.3 nCPM)
- SCOC: (cell type enhanced, 484.9 nCPM)
- AKIP1: (cell type enhanced, 104.8 nCPM)
- PI3: (cell type enriched, 14978.0 nCPM)
- CWH43: (cell type enhanced, 113.3 nCPM)
- THOC3: (cell type enhanced, 43.4 nCPM)
- ACER1: (cell type enhanced, 75.8 nCPM)
- CLTB: (cell type enhanced, 4480.3 nCPM)
- BDKRB1: (cell type enhanced, 94.3 nCPM)
- TM7SF2: (cell type enhanced, 509.0 nCPM)
- TRADD: (cell type enhanced, 141.2 nCPM)
- CALM1: (cell type enhanced, 6884.7 nCPM)
- RAB35: (cell type enhanced, 95.1 nCPM)
- COX4I1: (cell type enhanced, 2869.8 nCPM)
- PRMT2IP: (cell type enhanced, 49.8 nCPM)
- ERBB2: (cell type enhanced, 241.3 nCPM)
- ANKRD35: (cell type enhanced, 113.4 nCPM)
- C17orf114: (cell type enhanced, 24.4 nCPM)
- TVP23B: (cell type enhanced, 177.7 nCPM)
- WNT5A: (cell type enhanced, 90.6 nCPM)
- MZT2A (mitotic spindle organizing protein 2A): (cell type enhanced, 549.0 nCPM)
- YKT6: (cell type enhanced, 170.3 nCPM)
- ARPC5: (cell type enhanced, 982.5 nCPM)
- NDRG1: (cell type enhanced, 750.7 nCPM)
- CCL20: (cell type enhanced, 721.8 nCPM)
- LMAN2: (cell type enhanced, 568.4 nCPM)
- GID8: (cell type enriched, 1003.3 nCPM)
- EMP1: (cell type enriched, 30858.3 nCPM)
- TFG: (cell type enhanced, 402.2 nCPM)
- ECHDC2: (cell type enhanced, 654.9 nCPM)
- COMTD1 (catechol-O-methyltransferase domain containing 1): (cell type enhanced, 615.0 nCPM)
- PEF1: (cell type enhanced, 149.3 nCPM)
- RAB5B: (cell type enhanced, 356.8 nCPM)
- PARD6G: (cell type enhanced, 66.1 nCPM)
- LY6D: (group enriched, 7829.8 nCPM)
- LYPLA2: (cell type enhanced, 94.3 nCPM)
- MRPS18A: (cell type enhanced, 325.2 nCPM)
- KCTD9: (cell type enhanced, 159.8 nCPM)
- TGM3: (cell type enriched, 848.4 nCPM)
- CSK: (cell type enhanced, 201.3 nCPM)
- PLAC8: (cell type enhanced, 2723.8 nCPM)
- EPHX3: (group enriched, 607.4 nCPM)
- NECTIN2: (cell type enhanced, 597.7 nCPM)
- TRNP1: (cell type enhanced, 293.2 nCPM)
- STYXL1: (cell type enhanced, 170.8 nCPM)
- ZNF841: (cell type enhanced, 6.0 nCPM)
- FOSL1: (cell type enhanced, 713.2 nCPM)
- TMEM45B: (cell type enhanced, 1167.6 nCPM)
- TXNDC9: (cell type enhanced, 148.6 nCPM)
- RALA (RAS like proto-oncogene A): (cell type enhanced, 1857.8 nCPM)
- NCK2: (cell type enhanced, 356.3 nCPM)
- MAL2: (cell type enhanced, 2980.8 nCPM)
- FLG2: (cell type enhanced, 1.9 nCPM)
- SOWAHB: (cell type enhanced, 29.2 nCPM)
- CANT1: (cell type enhanced, 277.0 nCPM)
- ADGRF4: (cell type enhanced, 92.3 nCPM)
- PLIN3: (cell type enhanced, 1077.1 nCPM)
- POLR2J3-UPK3BL2: (cell type enhanced, 2.6 nCPM)
- TUBA4A: (cell type enhanced, 418.3 nCPM)
- RPIA: (cell type enhanced, 284.9 nCPM)
- LSR: (cell type enhanced, 228.9 nCPM)
- SERTAD3: (cell type enhanced, 131.3 nCPM)
- CERS3: (group enriched, 819.2 nCPM)
- ERG28: (cell type enhanced, 312.6 nCPM)
- RNF181: (cell type enhanced, 678.5 nCPM)
- SMIM30: (cell type enhanced, 246.2 nCPM)
- IL36R: (cell type enhanced, 89.6 nCPM)
- ALDH3B2: (group enriched, 372.7 nCPM)
- RAP2A: (cell type enhanced, 123.1 nCPM)
- ETHE1 (ETHE1 persulfide dioxygenase): (cell type enhanced, 1127.8 nCPM)
- TXNL1: (cell type enhanced, 611.8 nCPM)
- YPEL3: (cell type enhanced, 357.9 nCPM)
- PINK1: (cell type enhanced, 207.9 nCPM)
- HSD17B10 (hydroxysteroid 17-beta dehydrogenase 10): (cell type enhanced, 262.4 nCPM)
- TAB3: (cell type enhanced, 138.6 nCPM)
- AKIRIN2: (cell type enhanced, 530.7 nCPM)
- CRNN: (cell type enriched, 52543.0 nCPM)
- RAB5IF: (cell type enriched, 2431.0 nCPM)
- RASGEF1B: (cell type enhanced, 1489.4 nCPM)
- GJB3: (group enriched, 246.4 nCPM)
- NR1D1: (cell type enhanced, 146.7 nCPM)
- PPP2R1A: (cell type enhanced, 661.1 nCPM)
- PHETA1: (cell type enhanced, 23.3 nCPM)
- MYL12B (myosin light chain 12B): (cell type enhanced, 4984.3 nCPM)
- PSMC6: (cell type enhanced, 607.6 nCPM)
- CCNYL1: (cell type enhanced, 170.9 nCPM)
- CD55: (cell type enhanced, 1430.3 nCPM)
- PPDPF: (cell type enriched, 18164.9 nCPM)
- SIAH2 (siah E3 ubiquitin protein ligase 2): (cell type enhanced, 350.8 nCPM)
- MAP3K9: (cell type enhanced, 266.7 nCPM)
- PDZD11: (cell type enhanced, 186.1 nCPM)
- ZBTB5: (cell type enhanced, 68.7 nCPM)
- ASCC2: (cell type enhanced, 659.7 nCPM)
- DCTN2 (dynactin subunit 2): (cell type enhanced, 522.6 nCPM)
- TSC22D4: (cell type enhanced, 388.6 nCPM)
- SFN: (group enriched, 8730.6 nCPM)
- H4C16: (cell type enhanced, 18.8 nCPM)
- AIFM2: (cell type enhanced, 170.5 nCPM)
- TMPRSS11D: (cell type enriched, 3693.4 nCPM)
- ARHGDIA: (cell type enhanced, 363.9 nCPM)
- KCTD21: (cell type enhanced, 29.0 nCPM)
- EPN3 (epsin 3): (cell type enhanced, 132.4 nCPM)
- SH3BGRL2: (group enriched, 1068.6 nCPM)
- UPK3B: (group enriched, 28.4 nCPM)
- TIPE3: (cell type enhanced, 89.8 nCPM)
- PGK1 (phosphoglycerate kinase 1): (cell type enhanced, 1662.0 nCPM)
- S100A11: (cell type enhanced, 45082.4 nCPM)
- MCUR1 (mitochondrial calcium uniporter regulator 1): (cell type enhanced, 639.3 nCPM)
- UBE2B: (cell type enhanced, 1342.4 nCPM)
- TFAP2C: (cell type enhanced, 72.7 nCPM)
- SACK1A: (group enriched, 1358.6 nCPM)
- ELOVL6: (cell type enhanced, 188.2 nCPM)
- PRDX5: (cell type enhanced, 4100.4 nCPM)
- BAK1: (cell type enhanced, 39.9 nCPM)
- LCE3A: (cell type enhanced, 1.3 nCPM)
- CTSB: (cell type enhanced, 409.7 nCPM)
- GTF3C6: (cell type enhanced, 352.0 nCPM)
- RPS8: (cell type enhanced, 11169.5 nCPM)
- TCN1: (cell type enhanced, 259.2 nCPM)
- CYP2C18: (cell type enhanced, 11.1 nCPM)
- PABPC1: (cell type enhanced, 8505.5 nCPM)
- TOLLIP: (cell type enhanced, 453.4 nCPM)
- SF3B6: (cell type enhanced, 1245.4 nCPM)
- DSC2: (cell type enhanced, 2014.7 nCPM)
- SPHK1 (sphingosine kinase 1): (cell type enhanced, 194.5 nCPM)
- TLNRD1: (cell type enhanced, 107.3 nCPM)
- RNF141: (group enriched, 695.9 nCPM)
- SUMO2 (small ubiquitin like modifier 2): (cell type enhanced, 202.2 nCPM)
- CLDND1: (cell type enhanced, 693.2 nCPM)
- ADIRF: (cell type enhanced, 7376.6 nCPM)
- KLK8: (cell type enhanced, 287.3 nCPM)
- ZFYVE21: (cell type enhanced, 320.5 nCPM)
- IL17C: (cell type enhanced, 1.7 nCPM)
- RPL18: (cell type enhanced, 10031.4 nCPM)
- NECTIN4: (cell type enhanced, 743.5 nCPM)
- TMPRSS11F: (cell type enriched, 287.0 nCPM)
- MOB2: (cell type enhanced, 264.7 nCPM)
- CCDC186: (cell type enhanced, 410.3 nCPM)
- PAQR5: (cell type enhanced, 83.0 nCPM)
- PGLYRP3: (group enriched, 227.2 nCPM)
- SSNA1: (cell type enhanced, 471.7 nCPM)
- CALB2: (cell type enhanced, 12.1 nCPM)
- CLIP1: (cell type enhanced, 1160.0 nCPM)
- SAMD10 (sterile alpha motif domain containing 10): (cell type enhanced, 51.0 nCPM)
- TMEM167A: (cell type enhanced, 351.6 nCPM)
- TPRA1: (cell type enhanced, 120.7 nCPM)
- MGAT1: (cell type enhanced, 560.6 nCPM)
- RABGGTA: (cell type enhanced, 201.6 nCPM)
- ACAA1 (acetyl-CoA acyltransferase 1): (cell type enhanced, 449.5 nCPM)
- EIF4G1: (cell type enhanced, 321.6 nCPM)
- NSDHL: (cell type enhanced, 238.6 nCPM)
- KLK13 (kallikrein related peptidase 13): (cell type enriched, 9818.9 nCPM)
- ARL4D: (cell type enhanced, 321.5 nCPM)
- ZNF296: (cell type enhanced, 24.8 nCPM)
- COX5B: (cell type enhanced, 1740.3 nCPM)
- TSPAN14: (cell type enhanced, 310.5 nCPM)
- DENND2C: (cell type enhanced, 1927.8 nCPM)
- TMPRSS11B (transmembrane serine protease 11B): (cell type enriched, 17628.5 nCPM)
- ZNF681: (cell type enhanced, 37.3 nCPM)
- TPRG1: (group enriched, 2784.8 nCPM)
- MRPS10: (cell type enhanced, 621.3 nCPM)
- FKBP1A: (cell type enhanced, 37.0 nCPM)
- MPDU1: (cell type enhanced, 143.3 nCPM)
- VDAC1: (cell type enhanced, 933.9 nCPM)
- HLA-E: (cell type enhanced, 84.6 nCPM)
- GRPEL1: (cell type enhanced, 279.4 nCPM)
- TST (thiosulfate sulfurtransferase): (cell type enhanced, 404.7 nCPM)
- KLHDC7A: (cell type enhanced, 6.5 nCPM)
- SMAP1 (small ArfGAP 1): (cell type enhanced, 496.6 nCPM)
- ADAMTS14: (cell type enhanced, 7.2 nCPM)
- NAIF1: (cell type enhanced, 20.3 nCPM)
- LYPD3: (cell type enhanced, 6603.7 nCPM)
- PRRG4 (proline rich and Gla domain 4): (cell type enhanced, 424.3 nCPM)
- DUSP22: (cell type enhanced, 284.9 nCPM)
- VPS25: (cell type enhanced, 277.2 nCPM)
- ARF6: (cell type enriched, 2405.6 nCPM)
- SULT1C3: (cell type enhanced, 2.7 nCPM)
- PDCD6IP: (cell type enhanced, 620.3 nCPM)
- COX5A: (cell type enhanced, 2058.2 nCPM)
- ZNF860: (cell type enhanced, 22.5 nCPM)
- CIMAP2: (cell type enriched, 246.6 nCPM)
- KIF21A: (cell type enhanced, 491.8 nCPM)
- DDA1: (cell type enhanced, 245.7 nCPM)
- ITSN2: (cell type enhanced, 1103.0 nCPM)
- RPS18: (cell type enhanced, 17074.5 nCPM)
- BCOR: (cell type enhanced, 197.3 nCPM)
- ZNF836: (cell type enhanced, 7.9 nCPM)
- TPM4: (cell type enhanced, 2395.1 nCPM)
- PITX1 (paired like homeodomain 1): (cell type enhanced, 3695.3 nCPM)
- SERPINB11: (cell type enhanced, 205.5 nCPM)
- FOXE1: (cell type enhanced, 12.6 nCPM)
- ZNF561: (cell type enhanced, 118.9 nCPM)
- MFSD1: (cell type enhanced, 426.5 nCPM)
- PROM2: (cell type enhanced, 201.4 nCPM)
- RNF208: (cell type enhanced, 86.3 nCPM)
- LRATD1 (LRAT domain containing 1): (cell type enhanced, 184.9 nCPM)
- TXN: (cell type enhanced, 9041.3 nCPM)
- BLZF1: (cell type enhanced, 314.0 nCPM)
- PLEKHN1: (cell type enhanced, 306.9 nCPM)
- HMGCS1 (3-hydroxy-3-methylglutaryl-CoA synthase 1): (cell type enhanced, 526.1 nCPM)
- CHCHD1: (cell type enhanced, 311.7 nCPM)
- EGLN3: (cell type enhanced, 576.3 nCPM)
- MAP3K6: (cell type enhanced, 41.3 nCPM)
- SAR1B: (cell type enhanced, 336.7 nCPM)
- CHAC1: (cell type enhanced, 68.9 nCPM)
- MYD88: (cell type enhanced, 111.1 nCPM)
- PITPNM3: (cell type enhanced, 44.8 nCPM)
- BICD2: (cell type enhanced, 124.8 nCPM)
- VSIR: (cell type enhanced, 349.5 nCPM)
- CNEP1R1: (cell type enhanced, 72.5 nCPM)
- TXNDC17: (cell type enhanced, 3676.8 nCPM)
- SIKE1 (suppressor of IKBKE 1): (cell type enhanced, 116.2 nCPM)
- POLDIP2: (cell type enhanced, 168.4 nCPM)
- COPS6: (cell type enhanced, 380.2 nCPM)
- ZFAND2B: (cell type enhanced, 290.5 nCPM)
- RARG: (cell type enhanced, 393.9 nCPM)
- DUSP5: (cell type enhanced, 652.9 nCPM)
- ATOSA: (cell type enhanced, 518.0 nCPM)
- ZCCHC10: (cell type enhanced, 227.0 nCPM)
- DHX32: (cell type enhanced, 280.2 nCPM)
- SOX15 (SRY-box transcription factor 15): (cell type enhanced, 238.9 nCPM)
- DHCR24: (cell type enhanced, 287.4 nCPM)
- GRHL3: (cell type enhanced, 537.9 nCPM)
- LPAR5: (cell type enhanced, 89.6 nCPM)
- EIF3D (eukaryotic translation initiation factor 3 subunit D): (cell type enhanced, 457.7 nCPM)
- HES1: (cell type enhanced, 1122.3 nCPM)
- NET1: (cell type enhanced, 776.6 nCPM)
- SFTA2: (group enriched, 808.8 nCPM)
- SERPINB3: (group enriched, 5517.0 nCPM)
- IGFL1 (IGF like family member 1): (cell type enhanced, 675.6 nCPM)
- PRELID1: (cell type enhanced, 1031.9 nCPM)
- GGT6: (cell type enhanced, 328.8 nCPM)
- KRT19: (cell type enhanced, 8716.3 nCPM)
- MCFD2: (cell type enhanced, 279.7 nCPM)
- AK4: (cell type enhanced, 172.7 nCPM)
- BICDL2: (cell type enriched, 1246.7 nCPM)
- SLC39A2: (cell type enhanced, 33.8 nCPM)
- RHOG: (cell type enhanced, 512.9 nCPM)
- DGKA: (cell type enhanced, 200.1 nCPM)
- LCN2: (cell type enhanced, 9320.0 nCPM)
- MYO18A: (cell type enhanced, 119.2 nCPM)
- GJB6: (cell type enriched, 1619.9 nCPM)
- PLXNB2: (cell type enhanced, 196.3 nCPM)
- RAB1A: (cell type enhanced, 1046.6 nCPM)
- QSOX1: (cell type enhanced, 955.9 nCPM)
- SH3YL1: (cell type enhanced, 542.4 nCPM)
- RNPEP: (cell type enhanced, 200.9 nCPM)
- POFUT4: (group enriched, 254.1 nCPM)
- FDPS (farnesyl diphosphate synthase): (cell type enhanced, 653.7 nCPM)
- RNPEPL1: (cell type enhanced, 168.8 nCPM)
- CARD6: (cell type enhanced, 51.6 nCPM)
- WBP2: (cell type enhanced, 279.2 nCPM)
- PRDX6: (cell type enhanced, 2464.3 nCPM)
- SLC6A8: (cell type enhanced, 128.5 nCPM)
- STUB1: (cell type enhanced, 478.2 nCPM)
- RAET1G: (cell type enhanced, 74.4 nCPM)
- MRPS18C: (cell type enhanced, 301.9 nCPM)
- GBP6: (group enriched, 1159.1 nCPM)
- SKA2 (spindle and kinetochore associated complex subunit 2): (cell type enhanced, 163.9 nCPM)
- BEX4: (cell type enhanced, 610.6 nCPM)
- SACK1D (scaffolding CK1 anchoring protein D): (group enriched, 561.4 nCPM)
- DOCK9: (cell type enhanced, 1287.0 nCPM)
- S100A8: (group enriched, 442326.6 nCPM)
- SNAPIN: (cell type enhanced, 126.4 nCPM)
- ATP6V1E1: (cell type enhanced, 595.4 nCPM)
- SPINK6: (group enriched, 28.1 nCPM)
- UBE2D1: (cell type enhanced, 311.3 nCPM)
- MPZL2: (cell type enhanced, 1437.9 nCPM)
- CYP4F22: (cell type enhanced, 112.0 nCPM)
- SMC4 (structural maintenance of chromosomes 4): (cell type enhanced, 927.7 nCPM)
- FAM219B: (cell type enhanced, 225.0 nCPM)
- BAD: (cell type enhanced, 357.1 nCPM)
- GSDMC: (cell type enhanced, 5.3 nCPM)
- SCAND1: (cell type enhanced, 517.2 nCPM)
- ABHD5: (cell type enhanced, 763.3 nCPM)
- SPTLC1: (cell type enhanced, 738.2 nCPM)
- PCP4L1: (cell type enhanced, 28.3 nCPM)
- IL18: (cell type enhanced, 2424.9 nCPM)
- EIF4EBP1: (cell type enhanced, 504.0 nCPM)
- AUP1: (cell type enhanced, 263.8 nCPM)
- B3GNT3: (cell type enhanced, 217.0 nCPM)
- CYP3A5: (cell type enhanced, 396.9 nCPM)
- CNGA1: (group enriched, 336.9 nCPM)
- SH3PXD2A: (cell type enhanced, 751.7 nCPM)
- NUDT8: (cell type enhanced, 290.3 nCPM)
- PHF13 (PHD finger protein 13): (cell type enhanced, 45.3 nCPM)
- BCKDHA: (cell type enhanced, 12.2 nCPM)
- MARCHF5: (cell type enhanced, 684.5 nCPM)
- PKP1 (plakophilin 1): (group enriched, 705.4 nCPM)
- BLOC1S1: (cell type enhanced, 639.0 nCPM)
- MDFI (MyoD family inhibitor): (cell type enhanced, 203.5 nCPM)
- UBL5 (ubiquitin like 5): (cell type enhanced, 2232.4 nCPM)
- TMED3: (cell type enhanced, 1057.7 nCPM)
- PRDM1: (group enriched, 1165.4 nCPM)
- DEGS2 (delta 4-desaturase, sphingolipid 2): (cell type enhanced, 508.1 nCPM)
- FAM162A: (cell type enhanced, 1354.6 nCPM)
- USP46: (cell type enhanced, 148.6 nCPM)
- NDUFA2: (cell type enhanced, 603.7 nCPM)
- MC5R: (group enriched, 2.4 nCPM)
- COA3 (cytochrome c oxidase assembly factor 3): (cell type enhanced, 567.6 nCPM)
- IL34: (cell type enhanced, 230.1 nCPM)
- WNT7B: (cell type enhanced, 26.3 nCPM)
- EHF: (cell type enhanced, 3809.7 nCPM)
- ACTR1A (actin related protein 1A): (cell type enhanced, 183.2 nCPM)
- CAMSAP3: (cell type enhanced, 125.6 nCPM)
- SPTSSB (serine palmitoyltransferase small subunit B): (cell type enhanced, 176.2 nCPM)
- DNAJB6: (cell type enhanced, 930.9 nCPM)
- RAMAC: (cell type enhanced, 38.9 nCPM)
- LIN54: (cell type enhanced, 122.1 nCPM)
- SPRR1A: (cell type enriched, 97189.8 nCPM)
- TMPRSS11A: (cell type enriched, 1411.0 nCPM)
- TP53I3 (tumor protein p53 inducible protein 3): (cell type enhanced, 897.4 nCPM)
- ST3GAL4: (group enriched, 1313.8 nCPM)
- RECQL (RecQ like helicase): (cell type enhanced, 118.4 nCPM)
- SCP2 (sterol carrier protein 2): (cell type enhanced, 1043.5 nCPM)
- PHLDA1: (cell type enriched, 3779.3 nCPM)
- CBR3: (cell type enhanced, 285.6 nCPM)
- ZNF706: (cell type enhanced, 836.0 nCPM)
- TOR2A: (cell type enhanced, 43.3 nCPM)
- PGAP3: (cell type enhanced, 50.2 nCPM)
- RAB2A: (cell type enhanced, 2185.7 nCPM)
- NPAS2: (cell type enhanced, 780.5 nCPM)
- LRP10: (cell type enhanced, 1224.4 nCPM)
- SNX21: (cell type enhanced, 121.7 nCPM)
- PRSS3: (group enriched, 4350.8 nCPM)
- CHIC2: (cell type enhanced, 393.5 nCPM)
- HMGA1: (cell type enhanced, 2097.9 nCPM)
- GRPEL2: (cell type enriched, 1369.8 nCPM)
- CALML3: (group enriched, 4924.1 nCPM)
- MIDN: (cell type enhanced, 772.5 nCPM)
- MARCKS: (cell type enhanced, 931.9 nCPM)
- SACK1G: (cell type enhanced, 76.9 nCPM)
- ARF1: (cell type enhanced, 1289.1 nCPM)
- ATP6V0E1: (cell type enhanced, 1872.9 nCPM)
- VDAC2: (cell type enhanced, 1709.1 nCPM)
- SLC22A13: (cell type enhanced, 3.7 nCPM)
- OXSR1: (cell type enhanced, 510.3 nCPM)
- TMEM134: (cell type enhanced, 872.8 nCPM)
- SAMD9: (cell type enriched, 1776.8 nCPM)
- NHSL1: (cell type enhanced, 825.8 nCPM)
- GTF2A2: (cell type enhanced, 465.9 nCPM)
- ATF4: (cell type enhanced, 599.5 nCPM)
- GABARAPL2 (GABA type A receptor associated protein like 2): (cell type enhanced, 1141.6 nCPM)
- MAP7D1: (cell type enhanced, 185.7 nCPM)
- LORICRIN (loricrin cornified envelope precursor protein): (cell type enhanced, 3.2 nCPM)
- DRAP1: (cell type enhanced, 426.3 nCPM)
- CRIP2: (cell type enhanced, 803.2 nCPM)
- GSDMA: (cell type enhanced, 18.7 nCPM)
- NUDT18: (cell type enhanced, 23.5 nCPM)
- FABP5 (fatty acid binding protein 5): (cell type enhanced, 4150.4 nCPM)
- PHACTR4: (cell type enhanced, 986.7 nCPM)
- DDIT4: (cell type enhanced, 4026.6 nCPM)
- ACAT2: (cell type enhanced, 197.6 nCPM)
- FYTTD1: (cell type enhanced, 243.6 nCPM)
- CDS1: (cell type enhanced, 372.4 nCPM)
- KCNG1: (cell type enhanced, 36.0 nCPM)
- PDZK1IP1: (cell type enhanced, 2333.3 nCPM)
- PPARD: (cell type enhanced, 278.2 nCPM)
- FAM25A: (cell type enriched, 1430.7 nCPM)
- DHRS9: (cell type enhanced, 427.1 nCPM)
- ENO1: (cell type enhanced, 2123.3 nCPM)
- TCP11L2: (cell type enhanced, 169.8 nCPM)
- KIAA0232: (cell type enhanced, 686.4 nCPM)
- SPTLC2: (cell type enhanced, 493.8 nCPM)
- MANF: (cell type enhanced, 403.3 nCPM)
- IVL: (group enriched, 3166.6 nCPM)
- ENSG00000258691: (cell type enhanced, 21.4 nCPM)
- BLNK: (cell type enhanced, 670.8 nCPM)
- RPL29: (cell type enhanced, 6930.6 nCPM)
- RGS12 (regulator of G protein signaling 12): (cell type enhanced, 288.2 nCPM)
- NECTIN1: (cell type enhanced, 260.8 nCPM)
- INAVA: (cell type enhanced, 61.7 nCPM)
- LRRC20 (leucine rich repeat containing 20): (cell type enhanced, 101.2 nCPM)
- STYK1: (cell type enhanced, 76.6 nCPM)
- KRAS: (cell type enhanced, 503.6 nCPM)
- S100A10: (cell type enriched, 40253.4 nCPM)
- RAB5A: (cell type enhanced, 511.0 nCPM)
- ACOX1 (acyl-CoA oxidase 1): (cell type enhanced, 493.6 nCPM)
- SDR16C5: (cell type enhanced, 823.5 nCPM)
- RGS10: (cell type enhanced, 462.9 nCPM)
- UBE2V2: (cell type enhanced, 401.3 nCPM)
- HELZ2: (cell type enhanced, 76.7 nCPM)
- STX10: (cell type enhanced, 171.1 nCPM)
- SLC10A6: (cell type enhanced, 80.0 nCPM)
- YOD1: (cell type enhanced, 611.5 nCPM)
- MBOAT2: (cell type enhanced, 1372.2 nCPM)
- ACADM: (cell type enhanced, 740.0 nCPM)
- CYP27C1: (cell type enhanced, 9.5 nCPM)
- RNF222: (cell type enriched, 203.6 nCPM)
- RPS16: (cell type enhanced, 6125.9 nCPM)
- MIF4GD: (cell type enhanced, 82.8 nCPM)
- CEACAM6: (cell type enhanced, 2065.5 nCPM)
- LRRC8E: (cell type enhanced, 21.5 nCPM)
- RMND5B: (cell type enhanced, 527.4 nCPM)
- CRYAB: (cell type enhanced, 2670.2 nCPM)
- IL13RA1: (cell type enhanced, 542.8 nCPM)
- AP4B1: (cell type enhanced, 39.8 nCPM)
- ZNF714: (cell type enhanced, 101.6 nCPM)
- ORMDL2: (cell type enhanced, 805.3 nCPM)
- RNF169: (cell type enhanced, 380.8 nCPM)
- ERP29: (cell type enhanced, 595.8 nCPM)
- PRSS8: (cell type enhanced, 887.1 nCPM)
- SCNN1D: (cell type enhanced, 13.0 nCPM)
- LY6G6C: (group enriched, 3.7 nCPM)
- CDKN2B: (cell type enhanced, 558.1 nCPM)
- TNIP1: (cell type enhanced, 665.8 nCPM)
- HMOX1: (cell type enhanced, 492.0 nCPM)
- PLBD1: (cell type enhanced, 691.2 nCPM)
- NOD2: (cell type enhanced, 57.1 nCPM)
- KRT13 (keratin 13): (group enriched, 297830.3 nCPM)
- RTL8B: (cell type enhanced, 37.4 nCPM)
- S100A2: (cell type enhanced, 19225.2 nCPM)
- ZNF780A (zinc finger protein 780A): (cell type enhanced, 26.7 nCPM)
- APH1A: (cell type enhanced, 374.1 nCPM)
- GTF2H5: (cell type enhanced, 475.2 nCPM)
- KPRP: (cell type enriched, 75.4 nCPM)
- RUSC1: (cell type enhanced, 140.9 nCPM)
- CCNC: (cell type enhanced, 410.6 nCPM)
- TMEM80: (cell type enhanced, 30.5 nCPM)
- TRIOBP: (cell type enhanced, 340.1 nCPM)
- PCSK5: (cell type enhanced, 792.8 nCPM)
- ATP6AP1: (cell type enhanced, 334.3 nCPM)
- ATG4D: (cell type enhanced, 90.4 nCPM)
- DBNDD1: (cell type enhanced, 69.3 nCPM)
- GNL3: (cell type enhanced, 382.8 nCPM)
- EMC2: (cell type enhanced, 231.9 nCPM)
- ALDH9A1: (cell type enhanced, 786.4 nCPM)
- EFNA3: (cell type enhanced, 132.9 nCPM)
- SZRD1: (cell type enhanced, 204.5 nCPM)
- S100A7A: (group enriched, 27.6 nCPM)
- SLC26A9: (cell type enhanced, 18.8 nCPM)
- LRRC8A: (cell type enhanced, 349.8 nCPM)
- MMAB: (cell type enhanced, 162.7 nCPM)
- EIF4A2: (cell type enhanced, 1755.3 nCPM)
- ECM1 (extracellular matrix protein 1): (cell type enriched, 29206.8 nCPM)
- TRIM11: (cell type enhanced, 61.1 nCPM)
- RPS13: (cell type enhanced, 6621.6 nCPM)
- LY6K: (cell type enhanced, 278.0 nCPM)
- ACP7: (group enriched, 18.6 nCPM)
- FAM110C: (cell type enhanced, 261.8 nCPM)
- PYGL: (cell type enhanced, 247.9 nCPM)
- TMEM40: (cell type enhanced, 5067.0 nCPM)
- ATP6V1D: (cell type enriched, 1788.1 nCPM)
- MIF: (cell type enhanced, 652.6 nCPM)
- TRAPPC3: (cell type enhanced, 476.0 nCPM)
- H3C6: (cell type enhanced, 21.1 nCPM)
- TRMT44: (cell type enhanced, 160.7 nCPM)
- HSPA4: (cell type enhanced, 303.8 nCPM)
- IGLON5: (cell type enhanced, 14.0 nCPM)
- ARG2: (cell type enhanced, 388.9 nCPM)
- CEACAM1: (cell type enhanced, 1270.5 nCPM)
- MACO1: (cell type enhanced, 548.3 nCPM)
- DPH3: (cell type enhanced, 180.0 nCPM)
- SERPINB13: (group enriched, 2013.5 nCPM)
- CPNE3: (cell type enhanced, 1101.9 nCPM)
- DNAJB1: (cell type enhanced, 2850.7 nCPM)
- ABLIM3: (cell type enhanced, 827.2 nCPM)
- ARL1: (cell type enhanced, 325.6 nCPM)
- C14orf119: (cell type enhanced, 189.0 nCPM)
- SERF2: (cell type enhanced, 6819.6 nCPM)
- PPP1R3C (protein phosphatase 1 regulatory subunit 3C): (cell type enhanced, 1168.9 nCPM)
- MICALL1: (cell type enhanced, 84.4 nCPM)
- JMJD7-PLA2G4B: (cell type enhanced, 2.8 nCPM)
- ARRDC1: (cell type enhanced, 51.3 nCPM)
- ELOVL1: (cell type enhanced, 589.3 nCPM)
- FAM174A: (cell type enhanced, 176.5 nCPM)
- SDF2: (cell type enhanced, 227.4 nCPM)
- RAB27B: (cell type enhanced, 306.4 nCPM)
- NKX2-8: (cell type enhanced, 20.9 nCPM)
- AP1M2: (cell type enhanced, 195.5 nCPM)
- MCF2L2: (cell type enhanced, 732.1 nCPM)
- PGAM1: (cell type enhanced, 175.7 nCPM)
- PKM: (cell type enhanced, 1306.9 nCPM)
- CD9: (cell type enhanced, 6751.8 nCPM)
- SLC2A1: (cell type enhanced, 672.8 nCPM)
- CGNL1: (cell type enhanced, 381.8 nCPM)
- KRT4: (group enriched, 74822.7 nCPM)
- GPT2: (cell type enriched, 761.9 nCPM)
- VPS4B: (cell type enhanced, 1139.3 nCPM)
- AREG: (cell type enhanced, 1903.7 nCPM)
- SPRR5 (small proline rich protein 5): (cell type enriched, 128.7 nCPM)
- SPCS1: (cell type enhanced, 894.3 nCPM)
- ULK3: (cell type enhanced, 258.5 nCPM)
- LGMN: (cell type enhanced, 404.3 nCPM)
- NRAS: (cell type enhanced, 86.6 nCPM)
- NUAK2: (cell type enhanced, 561.1 nCPM)
- RNASE7: (cell type enriched, 340.6 nCPM)
- RBM8A: (cell type enhanced, 376.1 nCPM)
- MPRIP: (cell type enhanced, 490.3 nCPM)
- CLCA2: (cell type enhanced, 411.2 nCPM)
- EPHA2: (cell type enhanced, 1038.5 nCPM)
- CXCL1: (cell type enhanced, 572.4 nCPM)
- PRSS22: (cell type enhanced, 151.3 nCPM)
- OST4: (cell type enhanced, 1568.8 nCPM)
- AKTIP: (cell type enhanced, 129.8 nCPM)
- YIPF1: (cell type enhanced, 92.4 nCPM)
- CHST6: (cell type enhanced, 20.5 nCPM)
- ENSG00000251537: (cell type enhanced, 11.7 nCPM)
- EIF1AD: (cell type enhanced, 51.0 nCPM)
- SPNS2: (cell type enriched, 627.4 nCPM)
- EREG: (cell type enhanced, 833.0 nCPM)
- DSG3: (group enriched, 4223.7 nCPM)
- GMPPB: (cell type enhanced, 143.2 nCPM)
- GLMP: (cell type enhanced, 106.0 nCPM)
- HTR3B: (cell type enhanced, 9.2 nCPM)
- ABCA12: (cell type enhanced, 37.5 nCPM)
- ATOSB: (cell type enhanced, 150.8 nCPM)
- RASAL2: (cell type enhanced, 1058.9 nCPM)
- ULBP2: (cell type enhanced, 15.5 nCPM)
- ZDHHC5: (cell type enhanced, 155.9 nCPM)
- RPL31: (cell type enhanced, 5695.6 nCPM)
- BARX2: (cell type enhanced, 362.6 nCPM)
- GIPC1: (cell type enhanced, 1928.8 nCPM)
- SNAP29: (cell type enhanced, 321.1 nCPM)
- SPINK8: (cell type enhanced, 70.3 nCPM)
- RANBP9: (cell type enhanced, 1328.5 nCPM)
- TMUB1: (cell type enhanced, 123.9 nCPM)
- FBRS: (cell type enhanced, 121.9 nCPM)
- F11R: (cell type enhanced, 314.2 nCPM)
- ARHGAP10: (cell type enhanced, 859.9 nCPM)
- CLEC18B: (cell type enhanced, 3.5 nCPM)
- GUK1: (cell type enhanced, 2579.8 nCPM)
- WASF2: (cell type enhanced, 1004.7 nCPM)
- TP53INP2: (cell type enhanced, 326.4 nCPM)
- PMM1: (cell type enriched, 878.9 nCPM)
- LYPLA1: (cell type enhanced, 886.5 nCPM)
- RTL8C: (cell type enhanced, 250.4 nCPM)
- ATP5F1E: (cell type enhanced, 3722.0 nCPM)
- CEMIP: (cell type enhanced, 257.4 nCPM)
- EVPL: (group enriched, 1222.7 nCPM)
- PRSS16: (cell type enhanced, 25.3 nCPM)
- TMEM109 (transmembrane protein 109): (cell type enhanced, 182.4 nCPM)
- RDH12: (cell type enhanced, 128.0 nCPM)
- FGFBP1: (cell type enhanced, 998.2 nCPM)
- KRT31: (cell type enhanced, 1.2 nCPM)
- NPEPPS: (cell type enhanced, 1612.7 nCPM)
- ENDOU: (cell type enriched, 511.8 nCPM)
- LYPD5: (cell type enhanced, 130.1 nCPM)
- PIM1: (cell type enriched, 1769.1 nCPM)
- IMP3: (cell type enhanced, 353.4 nCPM)
- ANXA1: (cell type enriched, 89658.7 nCPM)
- SRP14: (cell type enhanced, 2561.5 nCPM)
- SPINT1: (cell type enhanced, 2822.0 nCPM)
- SH3GL1: (cell type enriched, 1037.9 nCPM)
- SYPL1: (cell type enhanced, 636.0 nCPM)
- JOSD2 (Josephin domain containing 2): (cell type enhanced, 265.0 nCPM)
- TNFSF18: (cell type enhanced, 16.9 nCPM)
- AIG1: (cell type enhanced, 527.4 nCPM)
- TMEM154: (cell type enhanced, 1271.4 nCPM)
- RBX1: (cell type enhanced, 1001.3 nCPM)
- KRT16: (cell type enhanced, 5443.3 nCPM)
- CAST: (cell type enhanced, 3885.9 nCPM)
- RPL24: (cell type enhanced, 5244.3 nCPM)
- SULT2B1: (group enriched, 3869.3 nCPM)
- CAMK2N1: (cell type enhanced, 360.7 nCPM)
- MGST2: (cell type enhanced, 1055.4 nCPM)
- IFI27: (cell type enhanced, 1234.6 nCPM)
- RAC1: (cell type enhanced, 6771.9 nCPM)
- RAB1B: (cell type enhanced, 212.5 nCPM)
- COPZ1: (cell type enhanced, 545.2 nCPM)
- FUT3 (fucosyltransferase 3 (Lewis blood group)): (cell type enriched, 1028.8 nCPM)
- TUFT1: (cell type enhanced, 201.2 nCPM)
- IK: (cell type enhanced, 432.1 nCPM)
- SH3BGRL3: (cell type enhanced, 5483.2 nCPM)
- RAPGEFL1: (cell type enhanced, 249.4 nCPM)
- FBXO8: (cell type enhanced, 117.9 nCPM)
- TAX1BP3: (cell type enhanced, 849.8 nCPM)
- YPEL5: (cell type enhanced, 651.5 nCPM)
- RER1: (cell type enhanced, 1550.1 nCPM)
- PIH1D1: (cell type enhanced, 215.6 nCPM)
- SDC1: (cell type enhanced, 1998.8 nCPM)
- TPD52L1: (cell type enhanced, 1258.2 nCPM)
- FAM110A: (cell type enhanced, 96.3 nCPM)
- KDM7A: (cell type enhanced, 318.5 nCPM)
- HSPB8: (cell type enhanced, 725.6 nCPM)
- BNIP3L (BCL2 interacting protein 3 like): (cell type enhanced, 915.9 nCPM)
- SYNGR2: (cell type enhanced, 246.2 nCPM)
- EPS8L2: (cell type enriched, 1188.6 nCPM)
- RPL27: (cell type enhanced, 3819.3 nCPM)
- YBX3 (Y-box binding protein 3): (cell type enhanced, 1633.3 nCPM)
- CHMP4C: (cell type enhanced, 308.8 nCPM)
- ATP5MK: (cell type enhanced, 1869.9 nCPM)
- TWF1 (twinfilin actin binding protein 1): (cell type enhanced, 270.1 nCPM)
- ERO1A: (cell type enriched, 10958.0 nCPM)
- DENND2D: (cell type enhanced, 219.8 nCPM)
- RLIG1: (cell type enhanced, 459.9 nCPM)
- TPRG1L: (cell type enhanced, 81.3 nCPM)
- ANXA2 (annexin A2): (cell type enhanced, 13656.2 nCPM)
- RAB11B: (cell type enhanced, 249.2 nCPM)
- VLDLR: (cell type enhanced, 71.3 nCPM)
- FKBP1C: (cell type enhanced, 2.1 nCPM)
- UQCRHL: (cell type enhanced, 16.5 nCPM)

Gene class: Elevated expression in Esophageal apical cells (cell type)
